Transcription factor: HOXB3 (homeobox B3)
Species: Homo sapiens
Database: ChEA3 tissue library, prostate
Content: genes co-expressed with the factor in samples of this tissue

Co-expressed genes (300):
HOXB6, APOBEC3G, ANOS1, KRT86, ANO1, HOXB5, FER1L4, MSMP, RP11-272G22.2, INAVA, ZSWIM8, STRA6, MUC5B, UNC13D, DRAXINP1, PLAU, MICALL2, LLNLR-271C9.1, MANSC4, PAEP, STX1A, RGP1, PXDN, TMEM139, CCDC9B,
KRT75, ROS1, GALNT6, HOXB2, GBA2, LOXL1, STOML3, NYNRIN, SEMA3F, ABCC3, KRT79, TLE2, ZNF248, FIBCD1, OSBPL7, CTB-60B18.15, PDGFB, DKK1, TCIRG1, ZFYVE1, MAMLD1, KRT85, LPIN3, OPN3, MYH16,
PODXL, MARK2P11, ZNF251, BMP1, TMSB4X, CAPS, SRSF5, ALOX5AP, CUEDC1, OSCAR, SMURF2, ADAMTS14, HOXB4, BDKRB2, GPR173, FAM9A, MMP9, ZNF133, HDAC7, WWC3, NUAK1, SLC26A6, STAT2, GGA3, BHLHE41,
CDK5RAP3, COL6A1, IDS, BCAR3, RP11-100G15.7, ITGB3, HLA-K, RGL3, SCG5, NPEPL1, AGAP6, ACSF2, RECQL5, TYK2, KISS1, PSEN1, NFATC4, DCAF4, ADAM12, SFXN3, LGALS3BP, SULF2, COL6A2, RP11-203F10.1, MYL4,
C10orf55, TNC, ADAM19, CGB8, TEPSIN, GSDMD, PGS1, ROBO4, SIPA1L1, DCAF5, APP, PLEKHG3, C1QTNF1, FGD1, GPR78, PRR5L, HEPHL1, NDUFA5P12, AP1G2, ANO9, LAMA5, PLEKHG5, SMOC1, TMEM74B, MST1R,
SDR42E1P4, TRIM9, AGRN, RP11-574K11.31, DLG4, METTL17, PRICKLE1, AQP2, KRT87P, ENGASE, RP11-159J3.1, RHBDF2, ARHGAP27, SMURF1, HOXB9, SSPN, KLK6, ZNF337, NBPF15, CNTNAP3B, EFNB3, BTF3P4, TRIP10, PLXNA1, MYEOV,
KCNJ5-AS1, MMP14, AC060834.2, OS9, OPRL1, RP11-949J7.8, RPS23P3, MSANTD2, SNPH, ITGB4, ARFGAP1, CAMK2G, CTHRC1, ATG14, COL5A3, GUCY1B2, SH2D3A, SLC4A11, CDK3, RP11-44N17.1, ETNK2, MTMR11, ITGA3, BLCAP, EML3,
CA9, NCK2, MMP10, EXD2, SHFL, GPR39, ATXN7L3, SLC29A1, GLIS3, COL4A2, RP11-281P11.1, NFE2L3, PTTG1IP, SLC28A1, RP13-104F24.3, KCNK5, ZNF211, KCNN4, L3HYPDH, RIOX1, TRDC, TMEM86B, TINAGL1, RP11-240B13.2, KLRA1P,
GAS6, MBL1P, SULT1A3, ALS2CL, ARAP1, CCDC33, POFUT2, HLA-DRB8, NHS, RNF207, ZFTA, PDPR, ITGB2, WHR1, VSTM5, HOXA11, TMUB2, PAX8, NUMB, IFNWP19, RIPK4, SAP30BP, CGB7, TAF1C, LAMB2,
EYA4, LTBP2, MBL3P, SPTSSB, TMEM260, APOBEC3C, AGAP5, UBE2Z, SH3BP5, ENDOV, VPS11, RBM25, HLA-H, SALL4, ATP5F1AP8, RP11-351O2.2, DLGAP4, GDPD5, SEMA7A, SULT1A2, ADGRE5, MGAT5B, EPHB4, SEMA4C, YAP1,
U82695.9, BDNF, NALCN, TBC1D2B, TRIOBP, CALM1, TMEM101, ABHD16A, MAP4K5, COL7A1, MED6, DMBT1, KYNUP1, E2F4, GLI3, EVA1A, LINC03040, ATG4B, HGS, CAPN3, AADAC, MROH3P, FNTB, PDLIM7, RP1-172H20.4,
HOXA9, RHOBTB2, SIRPD, TMEM265, SDHAP1, CTB-60B18.17, LRRC14, FRMD5, NOL4L, ZNF22, ABLIM3, FMNL1, FUT3, LGALS9, GOLGA2P2Y, ZNF204P, FNDC11, LPCAT4, EPS8L1, AC010547.9, TMEM256-PLSCR3, KIZ, PYY2, KCNE5, CHMP4A
